# congenital muscular dystrophy-dystroglycanopathy type A

Organism: Homo sapiens
Source: DISEASES (Jensen lab), knowledge channel; confidence from 1 to 5

A congenital muscular dystrophy-dystroglycanopathy characterized by cobblestone lissencephaly, muscle weakness, and brain and eye anomalies that has material basis in autosomal recessive inheritance a defect in alpha-dystroglycan post-translational processing.

Genes annotated directly (1):
- FKTN (fukutin): confidence 5, MedlinePlus

Identifier: DOID:0111229
Synonyms: congenital muscular alpha-dystroglycanopathy with brain and eye anomalies; klissencephaly type 2 with muscular and ocular involvement; MDDGA
Parent terms: is a Walker-Warburg syndrome; is a autosomal recessive disease; is a muscular dystrophy-dystroglycanopathy
Child terms with annotated genes: Fukuyama congenital muscular dystrophy (1)
